Organism: Drosophila melanogaster
Source: Alliance of Genome Resources disease annotations
Evidence codes: IEA electronic annotation

Associated genes (1):
- Papss (PAPS synthetase): implicated via orthology, IEA based on PAPSS2 (Hsa), Papss2 (Mmu)

Disease: spondyloepimetaphyseal dysplasia, Pakistani type
A spondyloepimetaphyseal dysplasia that is characterized by short stature, short and bowed lower limbs, mild brachydactyly, kyphoscoliosis, abnormal gait, enlarged knee joints, precocious osteoarthropathy, and normal intelligence.
Identifier: DOID:0050812
Synonyms: BCYM4; brachyolmia type 4 with mild epiphyseal and metaphyseal changes; PAPSS2-RELATED CONDITION; SEMD, Pakistani type; spondylodysplasia and premature pubarche; SPONDYLOEPIMETAPHYSEAL DYSPLASIA, PAPSS2 TYPE
Parent terms: is a autosomal recessive disease; is a spondyloepimetaphyseal dysplasia; is a Growth Disorders; is a Precocious Puberty
